positive regulation of androgen secretion
Gallus gallus, Gene Ontology annotations

Any process that activates or increases the frequency, rate or extent of androgen secretion.

Identifier: GO:2000836
Parent terms: is a positive regulation of steroid hormone secretion; is a regulation of androgen secretion
Regulates: positively regulates androgen secretion
Aspect: biological process
Evidence codes: IEA electronic annotation

Genes annotated directly (1):
- NKX3-1 (NK3 homeobox 1): involved in, IEA
